# MP:0000377 abnormal hair follicle morphology

Organism: Mus musculus
Source: Enrichr library MGI Mammalian Phenotype 2017
Set type: genes associated with a phenotype

Genes (60):
C8ORF44-SGK3, Acer1, Cux1, Grhl1, Bmp7, Krt75, Edar, Cst6, Ksr1, Prickle1, Zmpste24, CTSV, Zdhhc13, Asl, Krt25, Cd34, Foxn1, Tmprss6, Fig4, Vdr, Krt71, Sharpin, Mitf, Adamts2, Mir205,
Brca1, Egfr, Cbs, Oat, Shh, Elovl3, Spink5, Prss8, Twist2, Adam17, Lef1, Lmna, Krt17, Mysm1, Igf1r, Gata3, Ahr, Cers4, Zdhhc21, Ass1, Tm9sf4, Fgf10, Sox18, Acp2, Cdsn,
Scd1, Itgb6, Ercc2, Hr, Plcd1, Fgfr2, Dsg3, Dsg4, Chuk, Trps1
